Merkel cell carcinoma
Homo sapiens, Alliance of Genome Resources disease annotations

A skin carcinoma that is characterized by the presence of a trabecular glandular architectural pattern.

Identifier: DOID:3965
Synonyms: Merkel cell cancer; Merkel cell tumor; Merkle tumors; trabecular adenocarcinoma; trabecular carcinoma
Parent terms: is a neuroendocrine carcinoma; is a skin carcinoma; is a Polyomavirus Infections; is a Tumor Virus Infections
Evidence codes: IEP expression pattern

Associated genes (3):
- CD68 (CD68 molecule): marker, IEP PMID:22050913
- FGFR3 (fibroblast growth factor receptor 3): marker, IEP PMID:28359267
- SPA17 (sperm autoantigenic protein 17): marker, IEP PMID:31218705
